Organism: Candida parapsilosis CDC317
Source: Gene Ontology annotations
Aspect: biological process
Evidence codes: IEA electronic annotation

Genes annotated directly (1):
- CPAR2_502370 (uncharacterized protein): acts upstream of or within, IEA

GO term: formation of translation preinitiation complex
The joining of the small ribosomal subunit, ternary complex, and mRNA.
Identifier: GO:0001731
Synonyms: formation of translation pre-initiation complex; translation preinitiation complex assembly
Parent terms: is a protein-RNA complex assembly; part of cytoplasmic translational initiation
